# KEGG_MEDICUS_REFERENCE_SPLICEOSOME_ACTIVATION

Organism: Homo sapiens
Source: MSigDB 2026.2.Hs, KEGG MEDICUS pathways

Pathway Definition from KEGG: Bcomlex == DHX16+CWC22+RNF113A+CWC27+NTC+NTR+CDC40+RES+SRRM2 -- SNRNP200+EFTUD2 -> Bact. spliceosome activation. Pathway ID: N01971. Pathway type: Reference. Pathway class: nt06547 Spliceosome.

Members (79):
AQR, BCAS2, BUD13, BUD31, CDC40, CDC5L, CRNKL1, CTNNBL1, CWC15, CWC22, CWC27, DHX16, EFTUD2, HSPA8, LSM2, LSM3, LSM4, LSM5, LSM6, LSM7, LSM8, MFAP1, PHF5A, PLRG1, PPIE,
PPIH, PPIL1, PQBP1, PRPF19, PRPF3, PRPF31, PRPF38A, PRPF4, PRPF6, PRPF8, RBM22, RBMX2, RNF113A, RNU2-1, RNU4-1, RNU4-2, RNU5A-1, RNU5B-1, RNU6-1, RP9, SART1, SF3A1, SF3A2, SF3A3, SF3B1,
SF3B2, SF3B3, SF3B4, SF3B5, SF3B6, SMU1, SNIP1, SNRNP200, SNRNP40, SNRPA1, SNRPB, SNRPB2, SNRPD1, SNRPD2, SNRPD3, SNRPE, SNRPF, SNRPG, SNU13, SNW1, SRRM2, TXNL4A, U2AF1, U2AF2, UBL5,
WBP11, WBP4, XAB2, ZMAT2

Exact source: N01971
